Organism: Nakaseomyces glabratus CBS 138
Source: Gene Ontology annotations
Aspect: molecular function
Evidence codes: IEA electronic annotation

Genes annotated directly (1):
- CAGL0M07898g: enables, IEA

GO term: microtubule plus-end binding
Binding to the plus end of a microtubule.
Identifier: GO:0051010
Parent terms: is a microtubule binding
